# embryonic skeletal system morphogenesis (GO:0048704)

Organism: Rattus norvegicus
Source: miEAA, GO Annotations indirect mature

microRNAs (9):
- rno-miR-128-3p
- rno-miR-200a-3p
- rno-miR-200b-3p
- rno-miR-200c-3p
- rno-miR-203a-3p
- rno-miR-31a-5p
- rno-miR-34a-3p
- rno-miR-34a-5p
- rno-miR-429
